# polyamine metabolic process

Organism: Caenorhabditis elegans
Source: Gene Ontology annotations
Aspect: biological process
Evidence codes: IEA electronic annotation

The chemical reactions and pathways involving polyamines, any organic compound containing two or more amino groups.

Genes annotated directly (1):
- spds-1 (PABS domain-containing protein): involved in, IEA

Further genes annotated to more specific terms (5):
dhps-1, smd-1, F52F12.9, odc-1, azin-1

Identifier: GO:0006595
Synonyms: polyamine metabolism
Parent terms: is a biogenic amine metabolic process
Child terms with annotated genes: polyamine biosynthetic process (5); spermine metabolic process (1); spermidine metabolic process (3); putrescine metabolic process (1)
